phosphatidylinositol 3-kinase regulator activity
Macaca mulatta, Gene Ontology annotations

Modulates the activity of a phosphatidylinositol 3-kinase (PI3K). Regulatory subunits can link a PI3K catalytic subunit to upstream signaling events and help position the catalytic subunits close to their lipid substrates.

Identifier: GO:0035014
Synonyms: phosphoinositide 3-kinase regulator activity; PI3K regulator activity
Parent terms: is a kinase regulator activity
Child terms with annotated genes: phosphatidylinositol 3-kinase activator activity (3); phosphatidylinositol 3-kinase inhibitor activity (6)
Aspect: molecular function
Evidence codes: IBA biological aspect of ancestor; IEA electronic annotation

Genes annotated directly (4):
- ATG14 (autophagy related 14): enables, IBA
- PIK3R1 (phosphoinositide-3-kinase regulatory subunit 1): enables, IEA
- WDR81 (WD repeat domain 81): enables, IBA
- WDR91 (WD repeat domain 91): enables, IBA

Further genes annotated to more specific terms (6):
F7H478, IRS2, PIK3IP1, PRKD1, SH3GLB1, TRIM27
